negative regulation of muscle organ development
Rattus norvegicus, Gene Ontology annotations

Any process that stops, prevents, or reduces the frequency, rate or extent of muscle development.

Identifier: GO:0048635
Synonyms: down regulation of muscle development; down-regulation of muscle development; downregulation of muscle development
Parent terms: is a regulation of muscle organ development; is a negative regulation of developmental process; is a negative regulation of multicellular organismal process
Regulates: negatively regulates muscle organ development
Child terms with annotated genes: negative regulation of striated muscle tissue development (15)
Aspect: biological process
Evidence codes: IDA direct assay; IEA electronic annotation; ISO sequence orthology; ISS sequence or structural similarity

Genes annotated directly (2):
- Il6 (interleukin 6): involved in, IDA PMID:19057004
- Sfmbt1 (Scm-like with four mbt domains 1): involved in, ISS; IEA; ISO

Further genes annotated to more specific terms (15):
Bdnf Bmp4 Fgf3 Fgf8 Hdac7 Lef1 Luc7l1 Nras Sirt2 Sox15 Tgfb1 Tsc22d3 Twist1 Usp19 Ybx3
